Gene list: TG(20:2n6/18:4(6Z,9Z,12Z,15Z)/20:5(5Z,8Z,11Z,14Z,17Z))
Species: Homo sapiens
Database: Harmonizome dataset HMDB Metabolites of Enzymes
Link: http://www.hmdb.ca/metabolites/HMDB53585
Set type: metabolite
Association: protein-metabolite associations by manual literature curation
Measurement: association by literature curation

Genes (34):
LIPA DGAT1 APOB APOA4 PNPLA3 PNPLA4 APOC3 LIPF APOA5 PNLIPRP2 LPL CPT2 MTTP CPT1A PNLIPRP1 CPT1B CD36 SLC27A1 MOGAT2 MOGAT1 P4HB APOA1 PLB1 CETP LIPE
MGLL CEL LIPC DGAT2 CES1 APOE MOGAT3 LIPG PNLIP
